Organism: Homo sapiens
Source: DSigDB
Evidence: ChEMBL activity

Targets (1):
- GAA (alpha glucosidase): Potency 51.7 nM; Potency 65.1 nM; Potency 36.6 nM

Compound: 1-DEOXYNOJIRIMYCIN
